Transcription factor: TFCP2 (transcription factor CP2)
Species: Homo sapiens
Database: ChEA3 tissue library, liver
Content: genes co-expressed with the factor in samples of this tissue

Co-expressed genes (300):
GTF3C4, NKRF, NOLC1, BBS9, CTC-360J11.4, BAZ1B, KHDRBS1, GPR3, ARTN, SP1, RP11-46A10.6, SYNCRIP, ZDHHC5, SMARCC1, ZFP69B, ZNHIT6, CHD3, CCNK, TREX2, INTS14, TSLIG3B, CAMSAP1, KCNIP4, WDR35, SSRP1,
OXSR1, RP11-366M4.11, RPL6, RNF20, RPL18AP7, SYDE1, POP1, LIN9, CBX1, PPP1R8, PITX3, AC108448.2, NUCLEOLIN, GDF11, IPO7, C22orf46P, CASC3, TP53BP1, ZNF17, VEZF1, IPPK, SERBP1, GZF1, DNAI7, BCOR,
RAD21, TP53, BRPF1, MASTL, GTF2F1, GPSM2, DCLK2, HNRNPR, KIAA1549, SMC1A, NUP205, RP11-565J7.1, CSRNP2, GART, TRIT1, YBX1, HEATR1, RTL6, CDC7, NUP107, WDR47, ZBTB4, ELF4, RAD18, PUS7,
POU6F1, MED14, RCC2, NUP160, NDC1, DDX20, RP11-75A9.3, EIF4B, NPM1, COPS2, NONO, HNRNPA1, OR52B3P, SPATA32, UTP14A, NCAPD2, SNX12, KCNAB3, ELOCP19, SF3B3, CPSF6, SLC38A1, IFT56, ANP32B, CABCOCO1,
SOX15, GEMIN5, TSR1, ZNF132, FUBP1, DCAF1, CAPRIN1, SENP3, QSOX2, HUWE1, ICE1, SIRT1, LDLRAD3, LRFN4, RRP1B, LL0XNC01-240C2.1, LMNB1, NKAPD1, PPRC1, ZBTB26, PPP1R2P6, TRERF1, DHX33, AP3B1, PURB,
ZBTB24, ZFR, BRAFP1, NAT10, MSH2, CAMKK1, TICRR, KPNB1, PMS2, NUP188, E2F3, NUP98, CNN2P9, TMEM131, LLNLR-271C9.1, KIAA0753, MTA2, CENPO, ZBTB47, DDX31, LIMA1, ATP7A, NUP153, HTATSF1, EPRS1,
ANP32A, GTF2IP5, FXR2, KDM1B, UGT1A7, RPS3AP6, C1QTNF4, FAM199X, NOM1, SPIN1, NOL8, ZFP69, TAF5, CKAP5, RFWD3, RNF145, UHRF1, MKRN2, ZNF425, PSMC3IP, TOP2B, OR52U1P, PAICSP5, TPT1P6, RPSA,
EXOG, MPP2, TMEM240, DDX46, RIBC1, AP2B1, SUFU, EXO1, POLA1, RPL12, AC108463.2, RP11-152F13.10, RPL5P21, FZD2, ABCF2, CNPY4, WAC, CENPP, RP11-724O16.1, DDX23, CHD8, DNAJC14, YWHAG, CIZ1, SNRNP200,
SMARCAL1, ADCY3, DDX1, SPDL1, LDOC1, MAP2K4P1, ATF1, LARS1, RRM1, CDC25A, ZNF398, ZNF740, ZNF384, ANAPC1, C22orf23, AC079741.2, ZNF35, SLC71A2, ABCC1, MCM2, FKTN, DDX21, GOPC, DROSHA, GSK3B,
MCM3, UBTF, MCM6, GPR156, MED12, CCDC160, SIN3A, MAML1, PDCD11, EIF4HP2, MYO10, RPL7P57, CCNT1, SRSF1, U51561.1, DSTYK, CAD, SET, DGKZP1, RP11-130L8.3, CHAF1A, FTSJ1, SRRM1P3, RFX7, SUPT16H,
UBE2V1P11, SLC37A3, RP4-706A16.3, SYNC, SHISAL1, AC009474.2, PAXIP1, FBXO30, ABL1, EEIG2, RP11-471L13.3, RP11-568A7.1, RP11-700P18.2, PRDM4, DNMT1, MSL1, GMPS, QRICH1, DHX40, RP11-63K6.4, ZBTB6, TNPO3, EEF1G, TCERG1, RACGAP1,
SAMTOR, DTL, BRD1, DTX3, EEF1B2P3, ZKSCAN8P1, GLI2, UTP20, RUMY2, RABGAP1, ARL4AP2, RP11-146F11.2, CCDC77, CCT5, RPL39P34, LAS1L, HCN2, RP11-564D11.3, RP11-351O1.3, RP11-989E6.13, GGTLC1, ELK1, CTB-47B8.1, ANP32E, PRPF8
